Organism: Homo sapiens
Source: Human Phenotype Ontology gene annotations

Genes with this phenotype in their diseases (1):
- TRANK1 (tetratricopeptide repeat and ankyrin repeat containing 1): Kleine-Levin syndrome (ORPHA:33543, occasional)

Phenotype: Sweet craving
Excessive desire to eat sweet foods.
Identifier: HP:0030221
Parent terms: is a Abnormal eating behavior
